Organism: Homo sapiens
Source: Enrichr library Rare Diseases AutoRIF ARCHS4 Predictions
Set type: genes associated with a disease
Resource: https://amp.pharm.mssm.edu/geneshot/

Genes (200):
ACTN4 ADAM15 ADAM9 ADGRF4 AJUBA ALDH3A2 ALDOA ALS2CL AMOTL1 ANXA8 ANXA8L1 APLP2 AQP2 ARHGEF16 ARHGEF5 ATP1A1 BAIAP2L1 BCAR3 BNC1 C19orf33 C22orf23 CANX CAPN1 CAPN2 CAST
CBLC CD9 CDC42EP1 CDCP1 CDH1 CDH16 CDH3 CEP170B CHPF CLCA2 CLCNKA CLDN1 CLDN4 CNOT12 COL17A1 COL9A3 COPG1 CTD-2182N23.1 CTNNA1 CTNND1 CYFIP1 DDR1 DMKN DSC3 DSG2
DSG3 DSP DUOXA1 EHF EIF4G1 EIF4H EPHA2 EPS8L2 ERRFI1 EXT2 F11R F3 FAM3C FERMT1 FGFBP1 FLII FLNB FZD6 GANAB GIPC1 GJB2 GJB3 GJB4 GJB5 GNG12
GPR107 GPR87 HAS3 HDLBP HR HSP90B1 HSPA5 IFFO2 IRF6 ITGA2 ITGA3 ITGAV ITPKC ITPR3 JUP KCNJ1 KCNJ16 KDELR2 KLF5 KRT14 KRT17 KRT19 KRT5 KRT6A KRT7
LAD1 LAMA3 LAMA5 LAMB3 LAMC2 LDHA LGALS3BP LIMA1 LMNA LRP5 LRRC59 LRRC8A LSR MAL2 MET MPZL2 MST1R MYO1B MYO5B MYOF NDRG1 NECTIN1 NET1 NFE2L1 NHSL3
OSMR P4HB PAX8 PDIA3 PDIA4 PDIA6 PERP PKM PKP1 PKP3 PLEK2 PLOD2 PLXNB2 PRSS22 PSMD2 PTGFRN PTHLH PTPRK PTTG1IP PXN PYGB RHOC RIPK4 RPN1 RPN2
RRBP1 RTKN S100A10 S100A11 S100A14 S100A16 SACK1H SCNN1A SDC1 SDC4 SEC61A1 SEMA4B SERINC2 SERPINB5 SFN SHB SHC1 SLC12A1 SLC20A2 SLC27A4 SLC35A2 SLC39A7 SLC4A2 SNX33 SPINT1
SURF4 TACSTD2 TANC1 TFG TG TINAGL1 TJP2 TM9SF4 TMBIM1 TMBIM6 TMED2 TMEM63B TNFRSF12A TNFRSF21 TNS4 TPD52L2 TPO TRIM29 TSHR TUBB4B TWF1 UMOD VANGL1 VEGFA ZDHHC5

Gene list: Midline cleft of lower lip
